# HEY2 (hes related family bHLH transcription factor with YRPW motif 2)

Organism: Homo sapiens
Source: ChEA3 tissue library, brain
Content: genes co-expressed with the factor in samples of this tissue

Co-expressed genes (300):
NFIB, NFIA, FOXG1, MTCO2P4, TCF4, H3-3B, EMX1, MIR9-1HG, CYP2AC1P, PHIP, BCL11A, E2F6P3, HEY1, AMPD1, SOX9, STMN1, LHX2, HECA, RP1-101K10.4, RP4-665N4.4, BCL11B, NEUROD6, SLCO5A1, SYNE2, NUTF2P4,
PGAP1, DUTP6, LYZL6, RP11-182J1.14, IRF2BP2, PUM2, PCBP2P3, MAP2K6, FASTKD2, ZFPM2, SNRPGP14, OR51B3P, BNIP3L, SCHIP1, STMN1P2, MTND3P17, GOLGA2P2Y, CREB5, ARRDC3, CNOT2, SALL1, PHLDA1, CNGB3, SEPTIN11, CTAGE9,
CHD9, GPN3P1, POT1, RP4-620E11.4, MPPED2, ZNF285BP, ZNF292, MRPL50P2, ZNF492, GUSBP9, TOB1, BZW1, OSCAR, BCLAF1, AC117947.1, XXBAC-BCX360G3.2, XXBAC-BPG554J19.2, XXBAC-BPG541D20.6, EIF4EP1, DPYSL2, CEP170, MTCO3P17, ITGA2, HSBP1, USP4,
BNIP3P17, TAF4B, ITGA6, DMRTA2, XXBAC-BPG248L24.12, PGAM1P4, MORC1, SDCBP, FAM111A, IVNS1ABP, CTD-2269E23.3, INHA, AC016629.7, ZNF123P, TAS2R64P, CHST4, TUBA1A, DMRT3, ETV5, MASP1, EZR, C3orf70, KAT6B, PDS5A, ZNF224,
CDK1, RP11-618I10.1, RFX3, SEPTIN7, CKB, LRRC3B, HNRNPA0, PCDHB18P, PTGFRN, KRT86, PTPRZ1, SMAD9, ASTN2, GPR156, PLPP5, GPR21, TMED11P, HMGB1, ZEB1, FOS, NLGN1, TOP2B, ALPK1, RIMKLB, CEP15,
SPEN, TOP2A, ZNF519, FBXL7, SRSF3, MTND2P40, POGZ, NEUROG2, NAB1, NOX1, GSTM2, RP11-1070B7.3, PDIK1L, DIPK2A, TRIB2, RBPJ, UBR7, RAD51AP1, CNOT9, NLGN3, KCTD6, LRRC66, SLC7A5P1, RP11-673C5.1, RBM41,
CLK1, CCND2, KBTBD2, CYP4F24P, MAGEE2, RRM1, CS, CSNK1A1, LAMTOR5, RP11-12A20.4, SOS1, SOS2, AGO1, CPNE3, PABPC1P3, AC008850.3, FAM204BP, AMER2, THUMPD1, ANKFN1, RP11-157L3.3, SAXO6, CLDN23, FANCM, CASP2,
ARFIP1, RP11-124L9.1, GPR12, ZNF233, APPL2, UHRF2, CHST3, GLYAT, HMGA2, SGMS1, MTND4LP17, ST18, SGO2, ITIH4, ETV1, GPR137B, UBR2, SF3B1, ACTR6, CAPZA2, DOK5, GSTA4, AKAP13, FEZF2, RDH16,
TECRL, TBR1, SRSF10, MGST2, SPATA13, EOMES, KDM5D, PSMA2P1, NEDD1, MCM3, FOXO3, ARL6IP1, RFFL, ADAMTS9, RALGPS1, TTK, DDX5, SLC22A16, WEE1, SRGAP2, USPL1, SKIL, USP47, SLC5A1, SP3,
PTPN12, UGT2A1, LLNLR-285B5.1, ADD2, SUB1, PHACTR1, SLC39A11, ZBED6, RNF38, SMTNL1, ASPM, CAMK2D, DUSP1, RP11-292K15.2, TMEM163, FDFT1, KLHL28, CENPUP2, FABP7, SNX29, PCM1, RP11-571E6.1, FBXO11, CCDC152, RNF139,
OR2AK2, ZNF638, TGIF1, POLR2B, CPN2, EIF4E, PPP1R12A, CPAP, USP3, ZNF160, DDX6, MARCKS, CALM2, MATR3, FBXO38, RPEP4, GGNBP1, PLPP3, RP11-382N13.4, ZNF585A, LIFR, MPDZ, RP4-713B5.2, ZNF22, ZNF142,
CEP350, GNAI3, SPPL3, PAIP1, GOLGA6L9, HMGCS1, SUPT16H, RAD21, AC016909.2, AKAP14, SNX29P2, SLC43A3, IMP3P2, SMC4, MPHOSPH9, FOXN4, ZNF436, NBPF14, ENO1P2, ZDHHC13, ARID4A, PDCD4, FAM171B, SLC20A1, ZNF12
